Organism: Homo sapiens
Source: Harmonizome dataset HMDB Metabolites of Enzymes
Set type: metabolite
Association: protein-metabolite associations by manual literature curation
Measurement: association by literature curation

Genes (34):
- APOA1 (apolipoprotein A1)
- APOA4 (apolipoprotein A4)
- APOA5 (apolipoprotein A5)
- APOB (apolipoprotein B)
- APOC3 (apolipoprotein C3)
- APOE (apolipoprotein E)
- CD36 (CD36 molecule (CD36 blood group))
- CEL (carboxyl ester lipase)
- CES1 (carboxylesterase 1)
- CETP (cholesteryl ester transfer protein)
- CPT1A (carnitine palmitoyltransferase 1A)
- CPT1B (carnitine palmitoyltransferase 1B)
- CPT2 (carnitine palmitoyltransferase 2)
- DGAT1 (diacylglycerol O-acyltransferase 1)
- DGAT2 (diacylglycerol O-acyltransferase 2)
- LIPA (lipase A, lysosomal acid type)
- LIPC (lipase C, hepatic type)
- LIPE (lipase E, hormone sensitive type)
- LIPF (lipase F, gastric type)
- LIPG (lipase G, endothelial type)
- LPL (lipoprotein lipase)
- MGLL (monoglyceride lipase)
- MOGAT1 (monoacylglycerol O-acyltransferase 1)
- MOGAT2 (monoacylglycerol O-acyltransferase 2)
- MOGAT3 (monoacylglycerol O-acyltransferase 3)
- MTTP (microsomal triglyceride transfer protein)
- P4HB (prolyl 4-hydroxylase subunit beta)
- PLB1 (phospholipase B1)
- PNLIP (pancreatic lipase)
- PNLIPRP1 (pancreatic lipase related protein 1)
- PNLIPRP2 (pancreatic lipase related protein 2 (gene/pseudogene))
- PNPLA3 (patatin like domain 3, 1-acylglycerol-3-phosphate O-acyltransferase)
- PNPLA4 (patatin like domain 4, phospholipase and triacylglycerol lipase)
- SLC27A1 (solute carrier family 27 member 1)

Set: TG(20:3(5Z,8Z,11Z)/20:4(8Z,11Z,14Z,17Z)/22:1(13Z))
Link: http://www.hmdb.ca/metabolites/HMDB51320
